Organism: Mus musculus
Source: MSigDB 2026.2.Mm, GO molecular function

Members (25):
- Mfsd6 (major facilitator superfamily domain containing 6)
- Pdia3 (protein disulfide isomerase associated 3)
- Tubb5 (tubulin, beta 5 class I)
- H2-D1 (histocompatibility 2, D region locus 1)
- Atp5f1a (ATP synthase F1 subunit alpha)
- Cd8b1 (CD8 subunit beta 1)
- Derl1 (Der1-like domain family, member 1)
- H2-K1 (histocompatibility 2, K1, K region)
- H2-Q4 (histocompatibility 2, Q region locus 4)
- Atp5f1b (ATP synthase F1 subunit beta)
- H2-Q1 (histocompatibility 2, Q region locus 1)
- Tap2 (transporter 2, ATP-binding cassette, sub-family B (MDR/TAP))
- Pirb (paired Ig-like receptor B)
- Pilrb1 (paired immunoglobin-like type 2 receptor beta 1)
- H2-Q6 (histocompatibility 2, Q region locus 6)
- H2-Q10 (histocompatibility 2, Q region locus 10)
- H2-Q7 (histocompatibility 2, Q region locus 7)
- Bcap31 (B cell receptor associated protein 31)
- Cd244a (CD244 molecule A)
- Klra17 (killer cell lectin-like receptor, subfamily A, member 17)
- H2-T23 (histocompatibility 2, T region locus 23)
- H2-Q2 (histocompatibility 2, Q region locus 2)
- Klrk1 (killer cell lectin-like receptor subfamily K, member 1)
- Tap1 (transporter 1, ATP-binding cassette, sub-family B (MDR/TAP))
- Vcp (valosin containing protein)

Gene list: GOMF_MHC_CLASS_I_PROTEIN_BINDING
MHC class I protein binding
Exact source: GO:0042288
